# mmu-miR-7237-3p

Organism: Mus musculus
Source: DIANA-TarBase v9

Targets supported by HITS-CLIP (5):
Rgp1, Polq, Mphosph10, Tpra1, Hspa5
